GO Cellular Component Annotations 2023
Organism: Homo sapiens
Source: Harmonizome
curated annotations of genes with cellular components

## integrin alpha2-beta1 complex
An integrin complex that comprises one alpha2 subunit and one beta1 subunit. (Gene Ontology, GO_0034666)
Genes: ITGA2, ITGB1

## oxoglutarate dehydrogenase complex
A complex of multiple copies of three enzymatic components: oxoglutarate dehydrogenase (lipoamide) ; EC:1.2.4.2 (E1), dihydrolipoamide S-succinyltransferase ; EC:2.3.1.61 (E2) and dihydrolipoamide dehydrogenase ; EC:1.8.1.4 (E3); catalyzes the overall conversion of 2-oxoglutarate to succinyl-CoA and carbon dioxide (CO2). (Gene Ontology, GO_0045252)
Genes: DLD, DLST, KGD4, OGDH, OGDHL

## nucleotide-excision repair factor 3 complex
One of several protein complexes involved in nucleotide-excision repair; possesses endodeoxynuclease and DNA helicase activities. In S. cerevisiae, it is composed of Rad2p and the core TFIIH-Ssl2p complex (core TFIIH is composed of Rad3p, Tfb1p, Tfb2p, Ssl1p, Tfb4p and Tfb5p. Note that Ssl2p is also called Rad25p). (Gene Ontology, GO_0000112)
Genes: ERCC3

## activin responsive factor complex
A transcriptionally active complex that binds to an activin response element (ARE) in the promoter of target genes, and is composed of two SMAD2 proteins, one SMAD4 protein and a Forkhead activin signal transducer (FAST) transcription factor. (Gene Ontology, GO_0032444)
Genes: FOXH1, SMAD2, SMAD4

## post-spliceosomal complex
A spliceosomal complex that is formed following the second splicing event and contains the spliced product, the excised intron, and three snRNPs, including U5. (Gene Ontology, GO_0071020)
Genes: ISY1, PRPF18

## transcription factor TFIIK complex
A transcription factor complex that forms part of the holo TFIIH complex. In Saccharomyces/human, TFIIK contains Ccl1p/Cyclin H, Tfb3p/MAT1 and Kin2p/CDK7. (Gene Ontology, GO_0070985)
Genes: CCNH, CDK7, MNAT1

## protein C inhibitor-TMPRSS7 complex
A heterodimeric protein complex that contains protein C inhibitor (SERPINA5) and transmembrane protease serine 7 (TMPRSS7); formation of the complex inhibits the serine protease activity of transmembrane protease serine 7. (Gene Ontology, GO_0036024)
Genes: SERPINA5

## integrin alphav-beta8 complex
An integrin complex that comprises one alphav subunit and one beta8 subunit. (Gene Ontology, GO_0034686)
Genes: ITGAV, ITGB8

## integrin alphav-beta3 complex
An integrin complex that comprises one alphav subunit and one beta3 subunit. (Gene Ontology, GO_0034683)
Genes: ITGAV, ITGB3

## integrin alphaL-beta2 complex
An integrin complex that comprises one alphaL subunit and one beta2 subunit. (Gene Ontology, GO_0034687)
Genes: ITGAL, ITGB2

## Ric1-Rgp1 guanyl-nucleotide exchange factor complex
A protein complex that acts as a nucleotide exchange factor for the GTPase Ypt6p, and is required for fusion of endosome-derived vesicles with the Golgi. (Gene Ontology, GO_0034066)
Genes: RGP1, RIC1

## nucleotide-excision repair factor 2 complex
One of several protein complexes involved in nucleotide-excision repair; possesses damaged DNA binding activity. In S. cerevisiae, it is composed of Rad4p and Rad23p. (Gene Ontology, GO_0000111)
Genes: XPC

## ATF4-CREB1 transcription factor complex
Genes: ATF1, ATF4, CREB1, CREM

## transcription factor TFIIA complex
A component of the transcription machinery of RNA Polymerase II. In humans, TFIIA is a heterotrimer composed of an alpha (P35), beta (P19) and gamma subunits (P12). (Gene Ontology, GO_0005672)
Genes: GTF2A1, GTF2A1L, GTF2A2, TBP

## protein kinase 5 complex
A protein complex that activates cyclin-dependent kinase 5; composed of regulatory and catalytic subunits. (Gene Ontology, GO_0016533)
Genes: CDK5, CDK5R1, CDK5R2

## alphav-beta3 integrin-vitronectin complex
A protein complex that consists of an alphav-beta3 integrin complex bound to vitronectin. (Gene Ontology, GO_0071062)
Genes: ITGA5, ITGB3, VTN

## integrin alphav-beta6 complex
An integrin complex that comprises one alphav subunit and one beta6 subunit. (Gene Ontology, GO_0034685)
Genes: ITGAV, ITGB6

## integrin alpha5-beta1 complex
An integrin complex that comprises one alpha5 subunit and one beta1 subunit. (Gene Ontology, GO_0034674)
Genes: ITGA5, ITGB1

## Noc2p-Noc3p complex
Genes: NOC2L

## Noc4p-Nop14p complex
A heterodimer associated with precursors of the eukaryotic small ribosomal subunit, including the 90S preribosome; involved in small subunit biogenesis. (Gene Ontology, GO_0030692)
Genes: NOC4L, NOP14

## activin receptor complex
A protein complex that acts as an activin receptor. Heterodimeric activin receptors, comprising one Type I activin receptor and one Type II receptor polypeptide, and heterotrimeric receptors have been observed. (Gene Ontology, GO_0048179)
Genes: ACVR1, ACVR1B, ACVR1C, ACVR2A, ACVR2B, TGFBR1

## postsynaptic intermediate filament cytoskeleton
Genes: INA, NEFL, NEFM

## integrin alphaM-beta2 complex
An integrin complex that comprises one alphaM subunit and one beta2 subunit. (Gene Ontology, GO_0034688)
Genes: ITGAM, ITGB2

## integrin alpha11-beta1 complex
An integrin complex that comprises one alpha11 subunit and one beta1 subunit. (Gene Ontology, GO_0034681)
Genes: ITGA11, ITGB1

## alpha9-beta1 integrin-ADAM8 complex
A protein complex that consists of an alpha9-beta1 integrin complex bound to the transmembrane metallopeptidase ADAM8. (Gene Ontology, GO_0071133)
Genes: ADAM8

## integrin alpha10-beta1 complex
An integrin complex that comprises one alpha10 subunit and one beta1 subunit. (Gene Ontology, GO_0034680)
Genes: ITGA10, ITGB1

## integrin alpha4-beta1 complex
An integrin complex that comprises one alpha4 subunit and one beta1 subunit. (Gene Ontology, GO_0034668)
Genes: EMILIN1, ITGA4, ITGB1

## alphav-beta3 integrin-PKCalpha complex
Genes: ITGAV, ITGB3, PRKCA

## epididymosome
Genes: PPFIA3

## oligosaccharyltransferase III complex
Genes: STT3A

